Organism: Danio rerio
Source: FishEnrichr library Phenotype GeneRIF Predicted zscore
Set type: genes predicted for the term from their co-expression with genes already linked to it

Genes (89):
actl6a, ajuba, alcamb, apela, arf1, arf5, bmp2b, bms1, ccnd1, cdkn1ca, cdx4, cers2b, crabp2b, dbx1b, ddx27, ddx39ab, dkc1, dla, dld, dpy30, dvl2, elavl1a, ephb4b, etv4, ewsr1a,
fbl, foxd3, foxi1, frem1b, fzd7a, fzd7b, gar1, gbx2, gli2a, gli2b, gpc4, greb1, hcfc1a, hdac1, her1, her8a, hes3, hes6, hoxb1a, hoxd4a, id1, igf2bp1, lama1, lamb1a, lfng,
meis3, meox1, myf5, nog1, nop10, nucleolin, olig4, otx2a, paics, pbx4, pcdh18b, pes1, prdm12b, prim1, prps1a, ptch2, qkia, rax, rbmx, ryk, sae1, sec31a, selenoh, smarca4a, smarcc1a,
smo, snai1a, snu13b, sox11a, sox2, ssrp1a, tfap2a, ttk, vangl2, wnt5b, yap1, ybx1, zbtb16a, znf503

Gene set: neural crest cell fate specification
